# p53 pathway

Organism: Homo sapiens
Source: PANTHER Pathway, Enrichment Map gene sets

Genes (43):
- MDM2 (MDM2 proto-oncogene)
- KAT2B (lysine acetyltransferase 2B)
- AKT2 (AKT serine/threonine kinase 2)
- TP53 (tumor protein p53)
- SFN (stratifin)
- GADD45A (growth arrest and DNA damage inducible alpha)
- CDK2 (cyclin dependent kinase 2)
- GTSE1 (G2 and S-phase expressed 1)
- MDM4 (MDM4 regulator of p53)
- TP73 (tumor protein p73)
- MTA2 (metastasis associated 1 family member 2)
- TP63 (tumor protein p63)
- CDKN2D (cyclin dependent kinase inhibitor 2D)
- ATR (ATR checkpoint kinase)
- CDKN1A (cyclin dependent kinase inhibitor 1A)
- PIK3CA (phosphatidylinositol-4,5-bisphosphate 3-kinase catalytic subunit alpha)
- GADD45G (growth arrest and DNA damage inducible gamma)
- SUMO2 (small ubiquitin like modifier 2)
- AKT3 (AKT serine/threonine kinase 3)
- CDC25C (cell division cycle 25C)
- CCNB1 (cyclin B1)
- KAT6B (lysine acetyltransferase 6B)
- PTEN (phosphatase and tensin homolog)
- CREBBP (CREB binding lysine acetyltransferase)
- EP300 (EP300 lysine acetyltransferase)
- HDAC1 (histone deacetylase 1)
- CDK1 (cyclin dependent kinase 1)
- TPTE (transmembrane phosphatase with tensin homology)
- WRN (WRN RecQ like helicase)
- SUMO3 (small ubiquitin like modifier 3)
- AKT1 (AKT serine/threonine kinase 1)
- PDPK1 (3-phosphoinositide dependent protein kinase 1)
- TRAF2 (TNF receptor associated factor 2)
- SUMO1 (small ubiquitin like modifier 1)
- PML (PML nuclear body scaffold)
- GADD45B (growth arrest and DNA damage inducible beta)
- ATM (ATM serine/threonine kinase)
- HMGB1 (high mobility group box 1)
- SIRT1 (sirtuin 1)
- CCNE1 (cyclin E1)
- CDKN2A (cyclin dependent kinase inhibitor 2A)
- CHEK2 (checkpoint kinase 2)
- SIN3A (SIN3 transcription regulator family member A)

Identifier: P00059
